Organism: Homo sapiens
Source: DGIdb

Targets (4):
- KCNN1 (potassium calcium-activated channel subfamily N member 1): activator; GuideToPharmacology
- KCNN2 (potassium calcium-activated channel subfamily N member 2): activator; GuideToPharmacology
- KCNN3 (potassium calcium-activated channel subfamily N member 3): activator; GuideToPharmacology
- KCNN4 (potassium calcium-activated channel subfamily N member 4): activator; GuideToPharmacology

Compound: EBIO
